Organism: Drosophila melanogaster
Source: Alliance of Genome Resources disease annotations
Evidence codes: IEA electronic annotation

Associated genes (4):
- Cht10 (Chitinase 10): implicated via orthology, IEA based on CHIT1 (Hsa)
- Cht11 (Chitinase 11): implicated via orthology, IEA based on CHIT1 (Hsa)
- Cht7 (Chitinase 7): implicated via orthology, IEA based on CHIT1 (Hsa)
- Cht8 (Chitinase 8): implicated via orthology, IEA based on CHIT1 (Hsa)

Further genes annotated to more specific terms (19):
sli, Dhc1, Nach, ppk16, gudu, CG10958, CCDC151, Dnai2, CG3339, Ccdc39, Dhc93AB, CG7568, CG10859, CG1571, CG9313, Dnaaf3, AP-1-2beta, ppk22, kl-3

Disease: bronchiectasis
A bronchial disease that is a chronic inflammatory condition of one or more bronchi or bronchioles marked by dilatation and loss of elasticity of the walls resulting from damage to the airway wall leading to the formation of small sacs on the bronchial wall and impairment of cilia mobility in the lung. Inflammation of the bronchial wall increases mucus secretion which serves as a breeding ground for bacteria. Bronchiectasis is caused by repeated respiratory infections, immune deficiency disorders, hereditary disorders (cystic fibrosis or primary ciliary dyskinesia), mechanical factors (inhaled object or a lung tumor) or inhaling toxic substances.
Identifier: DOID:9563
Synonyms: bronchiectases; Polynesian bronchiectasis
Parent terms: is a bronchial disease
Child terms with annotated genes: Kartagener syndrome (16); bronchiectasis 1 (2); bronchiectasis 3 (1)
